Gene set: RPC40
Species: Saccharomyces cerevisiae
Database: YeastEnrichr library PPI Hubs BioGRID 2018
Set type: interaction partners of the named gene

Genes (131):
ACC1, ACH1, ADH2, ADR1, AHA1, AHC2, AMS1, ARF1, ARF2, ARO4, ATG11, BFR1, BRE5, BUD27, CBF5, CDC60, CKA1, CLB3, CMR1, CSE4, DHH1, DIS3, DOA1, DOP1, DSN1,
ECM29, FAR10, GCD11, GCN5, GFA1, GIS2, GND1, GUS1, HHF1, HHF2, HHT1, HHT2, HOG1, HSP104, HSP82, HTA1, HTA2, HTB1, HTB2, IDH2, ILS1, ISA2, ISW1, KAP122, KRI1,
LAM5, LRS4, MAF1, MDH1, MET18, MMS22, NAF1, NET1, NGL2, NOP58, NPA3, NTG1, ORC1, PDE2, PPH21, PYC1, PYC2, QCR10, RBS1, RCK1, REB1, RET1, RPA12, RPA135, RPA14,
RPA190, RPA34, RPA43, RPA49, RPB10, RPB3, RPB5, RPB8, RPC10, RPC17, RPC19, RPC25, RPC31, RPC34, RPC37, RPC40, RPC53, RPC82, RPN11, RPN3, RPO26, RPO31, RRN3, RRP6, RVS167,
SBP1, SEC27, SGF29, SMC4, SPB4, SPT5, SPT7, SRO7, SRY1, SSB1, SSB2, TBS1, TIF4631, TOM1, TRP5, TSA2, UBC, UBC9, UBP3, ULP1, ULP2, URE2, VAM6, VMA1, VMA4,
VPS3, XRN1, YER138C, YGRCTY1-2, YHR112C, YTA7
